Disease: maxillary sinusitis
Species: Caenorhabditis elegans
Database: Alliance of Genome Resources disease annotations
Description: A sinusitis which involves infection of maxillary sinuses that causes pain or pressure over the cheeks just below the eyes, tooth ache, and headache.
Identifier: DOID:2051
Parent terms: is a sinusitis
Evidence codes: IEA electronic annotation

Associated genes (1):
- pik-1 (Pelle-like serine/threonine-protein kinase pik-1): implicated via orthology, IEA based on IRAK4 (Hsa)
